Organism: Mus musculus (genes given as human orthologs)
Source: Harmonizome dataset MPO Gene-Phenotype Associations
Set type: phenotype
Association: gene-phenotype associations from phenotyping studies of knockout mice
Measurement: association by various assays depending on phenotype

Genes (46):
- APC (APC regulator of Wnt signaling pathway)
- ATAD3A (ATPase family AAA domain containing 3A)
- BPTF (bromodomain PHD finger transcription factor)
- COL2A1 (collagen type II alpha 1 chain)
- CRB2 (crumbs cell polarity complex component 2)
- CRIPTO (cripto, EGF-CFC family member)
- CUBN (cubilin)
- DACT1 (dishevelled binding antagonist of beta catenin 1)
- DRAP1 (DR1 associated protein 1)
- DSP (desmoplakin)
- EPB41L5 (erythrocyte membrane protein band 4.1 like 5)
- FGFR2 (fibroblast growth factor receptor 2)
- FLCN (folliculin)
- FLRT3 (fibronectin leucine rich transmembrane protein 3)
- FOXA2 (forkhead box A2)
- FOXH1 (forkhead box H1)
- GATA6 (GATA binding protein 6)
- GDF3 (growth differentiation factor 3)
- GRB2 (growth factor receptor bound protein 2)
- HIRA (histone cell cycle regulator)
- HSBP1 (heat shock factor binding protein 1)
- HSP90B1 (heat shock protein 90 beta family member 1)
- HUWE1 (HECT, UBA and WWE domain containing E3 ubiquitin protein ligase 1)
- IFT172 (intraflagellar transport 172)
- MAX (MYC associated transcriptional regulator X)
- MESP1 (mesoderm posterior bHLH transcription factor 1)
- MESP2 (mesoderm posterior bHLH transcription factor 2)
- NCKAP1 (NCK associated protein 1)
- NODAL (nodal growth differentiation factor)
- NSD1 (nuclear receptor binding SET domain protein 1)
- OTX2 (orthodenticle homeobox 2)
- PDPK1 (3-phosphoinositide dependent protein kinase 1)
- PTPN11 (protein tyrosine phosphatase non-receptor type 11)
- SALL4 (spalt like transcription factor 4)
- SERPINB5 (serpin family B member 5)
- SLC31A1 (solute carrier family 31 member 1)
- SMAD2 (SMAD family member 2)
- SMAD4 (SMAD family member 4)
- SMARCC1 (SWI/SNF related BAF chromatin remodeling complex subunit C1)
- SOX17 (SRY-box transcription factor 17)
- TPT1 (tumor protein, translationally-controlled 1)
- TRIM28 (tripartite motif containing 28)
- VPS41 (VPS41 subunit of HOPS complex)
- WLS (Wnt ligand secretion mediator)
- XRCC1 (X-ray repair cross complementing 1)
- ZIC3 (Zic family zinc finger 3)

Set: abnormal endoderm development
any abnormality in the formation of the innermost of the three primary germ layers of the embryo (the others being mesoderm and ectoderm) during gastrulation; endoderm gives rise to the epithelial lining of the gastrointestinal and respiratory tracts; the parenchyma of the tonsils, the liver, the thymus, the thyroid, the parathyroids, and the pancreas; the epithelial lining of the urinary bladder, urethra, and prostate; and the epithelial lining of the tympanic cavity, tympanic antrum, and auditory tube (Mammalian Phenotype Ontology, MP_0001685)
Link: http://www.informatics.jax.org/searches/Phat.cgi?id=MP:0001685
